Organism: Danio rerio
Source: Alliance of Genome Resources disease annotations
Evidence codes: IEA electronic annotation

Associated genes (1):
- washc4 (WASH complex subunit 4): implicated via orthology, IEA based on WASHC4 (Hsa)

Disease: autosomal recessive intellectual developmental disorder 43
An autosomal recessive intellectual developmental disorder that is characterized by impaired intellectual development, poor language skills, short stature, and dysmorphic features and that has material basis in homozygous mutation in the KIAA1033 gene (WASHC4) on chromosome 12q23. Some patients may have significant motor delays.
Identifier: DOID:0081207
Synonyms: INTELLECTUAL DISABILITY, AUTOSOMAL RECESSIVE 43; Mental Retardation, Autosomal Recessive 43; MRT43; WASHC4-RELATED CONDITION
Parent terms: is a autosomal recessive intellectual developmental disorder
